# dihydroorotate dehydrogenase activity

Organism: Danio rerio
Source: Gene Ontology annotations
Aspect: molecular function
Evidence codes: IEA electronic annotation

Catalysis of the reaction: (S)-dihydroorotate + A = AH(2) + orotate.

Genes annotated directly (1):
- dpyda (dihydropyrimidine dehydrogenase a): enables, IEA

Identifier: GO:0004152
Parent terms: is a oxidoreductase activity, acting on the CH-CH group of donors
